Organism: Homo sapiens
Source: Harmonizome dataset Pathway Commons Protein-Protein Interactions
Set type: interacting protein
Association: protein-protein associations from low-throughput or high-throughput protein-protein interaction data
Measurement: association by data aggregation

Genes (316):
SYNE1, TRABD2A, ZNF354B, NOMO2, DDX47, SDHA, ZNF541, NCOR2, TENM2, ST6GALNAC6, SDF4, FRMPD4, SIPA1L3, PPA2, GABRR1, FZR1, WIPF1, ZZEF1, LIMS1, OBSCN, MRPL14, SNRPD2, ABCB1, MCTP2, DUSP15,
HADHB, NUP98, ZNF586, DYNLRB1, ERP44, RRM1, GTF3C4, PLOD2, TUBB3, NPC1L1, PHF6, PCBP2, MYO18A, HK1, ATP5F1C, MIB1, PHF20, CTR9, TDG, ADNP, AP4B1, ACTC1, MAP1A, HNRNPC, SMTN,
RAB11FIP5, SUCLG1, GEMIN5, MAX, CROCC, BAG3, MUC3A, MCF2L2, PTBP1, PRG4, SNX19, LUZP1, TRRAP, ACACB, MRTFA, ARG1, POLG, WDFY3, LOX, GSK3B, TNFRSF18, IL16, CTBP1, TPP1, CNOT11,
DYNC1LI1, IL1B, ITGAL, MCM4, TAF2, USP48, KARS1, UPF2, UBTF, PDHA2, LCN12, MIDEAS, RPRD2, ZNF106, LBX2, TPH1, MED12L, UQCRFS1, H2AC4, BPTF, CDC42EP1, MRGBP, HIRA, PPP2R3B, PSMC1,
MUC5AC, DDX51, GFPT1, PADI2, TEX2, BRWD1, SUCLG2, SAMD9L, NPR1, TNS2, FN1, RBFOX2, FZD10, ZBTB18, PDS5B, ETV6, EPC1, ALPK3, BUB1, IMMT, INSM1, EHHADH, ZNF703, NAIP, PREX2,
ZNF740, RAG1, AHNAK, TNR, ETV3, RBM39, TRPM1, PLEKHH1, CBFB, AIFM2, FRMD6, ARID5B, CEP55, HOXB5, FAF2, RBFA, ZFHX3, TMEM131L, QPCTL, PITX2, PFDN2, PPIP5K2, CEP170, JUN, CDV3,
KCNG3, CDK5RAP2, FLNA, C4A, AJAP1, PALD1, CLEC11A, KANK2, MATN4, CSF1, TUFM, RPS21, BAHCC1, KALRN, CHAF1B, PSMA3, CKAP4, KMT2A, MAGI1, LGALS1, PRKAR1B, PLA2G4A, DENND3, DDX24, RPS16,
CCM2L, FOSL2, EP400, DPM1, PKM, CSMD2, RPS2, KLF10, CNOT4, FASTKD1, TUBB6, SHANK2, ABCA1, YAF2, RUNX2, AHNAK2, NPTX2, MYC, BICRA, SEC11C, CENPV, MAST4, KIAA0319, NRF1, SBNO2,
SLC25A10, CAVIN3, SACS, CPSF2, MAP3K5, SNRPF, ERBIN, ACACA, ARID4B, SQOR, CLSTN1, OPHN1, SH3RF1, FAM117B, ATP5PO, LGALS7B, ATP6V1D, HSPB1, ANLN, RRP1B, USP10, DIP2B, XKRX, SMARCA5, CACNA1G,
NFIL3, NRDC, TUBA4A, SETX, FOXC2, SPATA31H1, LRP1B, HSD17B4, UBA52, DACT1, GPR158, TNPO1, MAGEB10, CALD1, RUNX1, BRD10, POP4, SMYD4, KIF12, H2BC14, TMPRSS11A, CNTN5, CFAP91, CYBA, H1-1,
PGD, EXOSC1, TRAP1, XYLT1, DNAH8, CDC26, ZC3H18, NCOR1, TXN, PDLIM4, RPS27L, RFX7, NAV3, TBL2, IGF2BP2, POLR3A, PRR11, HCFC2, CALCOCO2, ADAMTS20, SGO2, UBD, RIMS2, ZC3H7B, ABRA,
ZBTB40, SERPINH1, MYO1D, RBM10, ARFGAP1, TRAK1, ABCA9, MAP3K1, MAP3K7, USP36, HOXA10, RAD50, DIRAS2, ATM, MTRF1, FERMT3, OTUD4, MFHAS1, ELFN1, UBA1, CYP2U1, KIF20B, RPP30, SMC6, PSMD2,
FANCM, RPL26L1, ELAVL1, H2AZ1, HNF4A, PRRC2A, MAP7D1, AGK, PML, CFL1, H3-3A, DENND6B, RALGAPA1, DHX58, SHE, DNAJB12

Gene list: AGPAT1
1-acylglycerol-3-phosphate O-acyltransferase 1. This gene encodes an enzyme that converts lysophosphatidic acid (LPA) into phosphatidic acid (PA). LPA and PA are two phospholipids involved in signal transduction and in lipid biosynthesis in cells. This enzyme localizes to the endoplasmic reticulum. This gene is located in the class III region of the human major histocompatibility complex. Alternative splicing results in two transcript variants encoding the same protein. [provided by RefSeq, Jul 2008] (NCBI Entrez Gene Database, 10554)
Link: http://www.ncbi.nlm.nih.gov/gene/10554
